# Unchar-10 iModulon

Organism: Bradyrhizobium diazoefficiens USDA 110
Source: iModulonDB, dataset modulome
Method: independent component analysis of an RNA expression compendium
Expression variance explained: 0.11%

Member genes:
- bll3235
- bsl2999
- bll6552
- blr2827
- blr2246
- blr6623
- blr2415
- bll0075
- bll8178
- blr5727
- blr0349
- blr3487
- bsr0247
- bsr8009
- blr0012
- blr7714
- bsr6295
- blr8049
- blr8233
- bll5480
- bll7164
- bll7375
- bll4065
- blr4630
- bll3656
- bll7559
- bll8287
- bll5494

Regulator: Unchar
Function: Unknown
Category: Uncharacterized
